# oxidoreductase activity, acting on the ch-nh group of donors, nad or nadp as acceptor

Organism: Homo sapiens
Source: Harmonizome dataset GO Molecular Function Annotations
Set type: molecular function
Association: gene-molecular function associations from curated gene annotations
Measurement: association by literature curation

Catalysis of an oxidation-reduction (redox) reaction in which a CH-NH group acts as a hydrogen or electron donor and reduces NAD or NADP. (Gene Ontology, GO_0016646)

Genes (18):
- AASS (aminoadipate-semialdehyde synthase)
- ALDH1L1 (aldehyde dehydrogenase 1 family member L1)
- ALDH1L2 (aldehyde dehydrogenase 1 family member L2)
- ALDH4A1 (aldehyde dehydrogenase 4 family member A1)
- BLVRB (biliverdin reductase B)
- CRYM (crystallin mu)
- DHFR (dihydrofolate reductase)
- DHFR2 (dihydrofolate reductase 2)
- MTHFD1 (methylenetetrahydrofolate dehydrogenase, cyclohydrolase and formyltetrahydrofolate synthetase 1)
- MTHFD1L (methylenetetrahydrofolate dehydrogenase (NADP+ dependent) 1 like)
- MTHFD2 (methylenetetrahydrofolate dehydrogenase (NADP+ dependent) 2, methenyltetrahydrofolate cyclohydrolase)
- MTHFD2L (methylenetetrahydrofolate dehydrogenase (NADP+ dependent) 2 like)
- MTHFR (methylenetetrahydrofolate reductase)
- NOXRED1 (NADP dependent oxidoreductase domain containing 1)
- PYCR1 (pyrroline-5-carboxylate reductase 1)
- PYCR2 (pyrroline-5-carboxylate reductase 2)
- PYCR3 (pyrroline-5-carboxylate reductase 3)
- QDPR (quinoid dihydropteridine reductase)

Link: http://amigo.geneontology.org/amigo/term/GO:0016646
